Reduced tissue argininosuccinate synthetase activity
Homo sapiens, Human Phenotype Ontology gene annotations

Concentration of argininosuccinate synthetase (EC 6.3.4.5) in body tissues is below the lower limit of normal. Clinically, argininosuccinate synthetase is measured in the liver or in cultered skin fibroblasts.

Identifier: HP:6000353
Synonyms: Reduced argininosuccinate synthetase activity in cultured fibroblasts; Reduced hepatic argininosuccinate synthetase activity
Parent terms: is a Abnormal tissue enzyme concentration or activity

Genes with this phenotype in their diseases (1):
- ASS1 (argininosuccinate synthase 1): citrullinemia type I (OMIM:215700, 29/29)
